# GCCCCUG

Organism: Homo sapiens
Source: miEAA, miRBase Seed family mature

microRNAs (1):
hsa-miR-210-5p
